# methionine import across plasma membrane

Organism: Pseudomonas aeruginosa PAO1
Source: Gene Ontology annotations
Aspect: biological process
Evidence codes: IBA biological aspect of ancestor

The directed movement of methionine from outside of a cell, across the plasma membrane and into the cytosol.

Genes annotated directly (1):
- PA2349 (hypothetical protein): involved in, IBA

Identifier: GO:1903692
Synonyms: methionine import into cell
Parent terms: is a methionine transport; is a amino acid import across plasma membrane; is a carboxylic acid transmembrane transport
